# ACCCUCU

Organism: Mus musculus
Source: miEAA, miRBase Seed family mature

microRNAs (1):
- mmu-miR-7031-3p
